Organism: Caenorhabditis elegans
Source: Gene Ontology annotations
Aspect: biological process
Evidence codes: IMP mutant phenotype

Genes annotated directly (1):
- ubql-1 (Ubiquilin): involved in, IMP PMID:30612738

GO term: negative regulation of double-strand break repair via homologous recombination
Any process that stops, prevents, or reduces the frequency, rate or extent of double-strand break repair via homologous recombination.
Identifier: GO:2000042
Synonyms: negative regulation of HDR; negative regulation of homologous recombinational repair; negative regulation of homology-directed repair; negative regulation of HRR; negative regulation of Rad51-dependent recombinational repair; negative regulation of Rhp51-dependent recombinational repair
Parent terms: is a regulation of double-strand break repair via homologous recombination; is a negative regulation of DNA recombination; is a negative regulation of double-strand break repair
Regulates: negatively regulates double-strand break repair via homologous recombination
